Disease: Hallermann's Syndrome
Species: Homo sapiens
Database: DisGeNET, all sources
UMLS: C0018522
Class: Disease or Syndrome

Score 0.3 or more (1):
GJA1

Score below 0.1, mostly text-mined (12):
- HLA-B (major histocompatibility complex, class I, B)
- HLA-A (major histocompatibility complex, class I, A)
- PANK2 (pantothenate kinase 2)
- APOE (apolipoprotein E)
- EPHB2 (EPH receptor B2)
- HLA-E (major histocompatibility complex, class I, E)
- ICAM1 (intercellular adhesion molecule 1)
- MLN (motilin)
- MAPK1 (mitogen-activated protein kinase 1)
- SRI (sorcin)
- ADIPOQ (adiponectin, C1Q and collagen domain containing)
- PANK1 (pantothenate kinase 1)
